Organism: Homo sapiens
Source: Enrichr library PFOCR Pathways 2023
Set type: genes read from a pathway figure of a published paper
Resource: https://pfocr.wikipathways.org/

Genes (9):
GLI3, EFCAB7, GLI2, IQCE, SMO, SHH, EVC, SUFU, EVC2

Gene list: PMC4130902 F2
Study: PMC4130902
